.beta.-Adenosine
Homo sapiens, DSigDB

Evidence: PubChem bioassay activity

Targets (11):
- FGF22 (fibroblast growth factor 22)
- RXFP1 (relaxin family peptide receptor 1): Potency 1.7366 uM; Potency 14.1254 uM
- S1PR1 (sphingosine-1-phosphate receptor 1)
- RXFP2 (relaxin family peptide receptor 2): Potency 7.757 uM
- SMARCA2 (SWI/SNF related BAF chromatin remodeling complex subunit ATPase 2)
- RGS4 (regulator of G protein signaling 4)
- MRGPRX1 (MAS related GPR family member X1)
- SLC5A7 (solute carrier family 5 member 7): IC50 0.514532 uM; IC50 0.587723 uM
- AVPR1B (arginine vasopressin receptor 1B): Potency 9.7654 uM
- TDP1 (tyrosyl-DNA phosphodiesterase 1): Potency 0.92 uM; Potency 1.2995 uM
- S1PR4 (sphingosine-1-phosphate receptor 4)
